RBM28 (Homo sapiens): relations recorded in curated interaction databases

RBM28 interacts with ABT1 (BioGRID) [PMID 33961781]; ACE2 (BioGRID) [PMID 36057605]; ADARB1 (BioGRID) [PMID 33961781]; ANAPC5 (BioGRID) [PMID 33961781]; ANLN (BioGRID) [PMID 31586073]; ANOS1 (BioGRID) [PMID 33961781]; APOBEC3C (BioGRID) [PMID 33961781]; ARF6 (BioGRID) [PMID 34079125]; AURKAIP1 (IntAct/BioGRID) [PMID 29568061]; AURKB (IntAct/BioGRID) [PMID 29568061]; AXL (IntAct/BioGRID) [PMID 35384245]; BET1 (IntAct/BioGRID) [PMID 29568061]; BRCA1 (BioGRID) [PMID 25184681]; CAND1 (IntAct/BioGRID) [PMID 21145461]; CBFB (IntAct/BioGRID) [PMID 34591612]; CBX6 (BioGRID) [PMID 33961781]; CCDC137 (BioGRID) [PMID 33961781]; CCDC140 (BioGRID) [PMID 33961781]; CCNF (BioGRID) [PMID 36114006]; CDC14A (BioGRID) [PMID 28675297]; CDK7 (IntAct/BioGRID) [PMID 29568061]; CDK8 (IntAct) [PMID 29568061]; CDKL2 (IntAct/BioGRID) [PMID 32707033]; CDX1 (BioGRID) [PMID 33961781]; CFTR (IntAct) [PMID 36012204].
RBM28 interacts with CGAS (BioGRID) [PMID 30471916]; CHCHD1 (BioGRID) [PMID 32877691]; CHD3 (BioGRID) [PMID 28977666]; CHD4 (BioGRID) [PMID 28977666]; CHEK2 (IntAct/BioGRID) [PMID 34591612]; CIT (BioGRID) [PMID 31586073]; CNBP (IntAct/BioGRID) [PMID 28514442, 33961781]; COIL (BioGRID) [PMID 34079125]; CTPS1 (BioGRID) [PMID 22939629]; CUL1 (IntAct/BioGRID) [PMID 21145461]; CUL3 (IntAct/BioGRID) [PMID 21145461]; DAXX (BioGRID) [PMID 33961781]; DDR2 (IntAct/BioGRID) [PMID 35384245]; DDRGK1 (BioGRID) [PMID 32807901]; DDX17 (IntAct/BioGRID) [PMID 30021884]; DDX18 (BioGRID) [PMID 24981860, 26344197]; DDX21 (BioGRID) [PMID 33961781]; DDX23 (BioGRID) [PMID 34079125]; DDX24 (BioGRID) [PMID 33961781]; DDX31 (BioGRID) [PMID 33961781]; DDX41 (IntAct) [PMID 25920683]; DGCR8 (IntAct/BioGRID) [PMID 28514442, 33961781]; DGKZ (BioGRID) [PMID 33961781]; DHX40 (BioGRID) [PMID 34079125]; DHX8 (BioGRID) [PMID 26186194].
RBM28 interacts with DKC1 (BioGRID) [PMID 22939629]; DNAJC8 (BioGRID) [PMID 33957083]; DNAJC9 (BioGRID) [PMID 33957083]; DOT1L (BioGRID) [PMID 35850772]; DPP4 (BioGRID) [PMID 34709727]; DRG1 (BioGRID) [PMID 35271311]; E4F1 (BioGRID) [PMID 33961781]; EBNA1BP2 (BioGRID) [PMID 33961781]; EED (BioGRID) [PMID 24457600]; EIF2AK2 (IntAct/BioGRID) [PMID 32707033]; EIF6 (BioGRID) [PMID 34079125]; ELF1 (IntAct/BioGRID) [PMID 35140242]; EP300 (BioGRID) [PMID 33742100]; EPHA1 (IntAct/BioGRID) [PMID 35384245]; EPHA10 (IntAct/BioGRID) [PMID 35384245]; EPHB4 (IntAct/BioGRID) [PMID 35384245]; ESR1 (IntAct/BioGRID) [PMID 21182205]; ESR2 (IntAct) [PMID 21182203]; ETV3 (IntAct/BioGRID) [PMID 35140242]; EZH2 (BioGRID) [PMID 36517590]; FBL (IntAct/BioGRID) [PMID 29568061, 34079125]; FBXO43 (BioGRID) [PMID 34645483]; FBXW7 (BioGRID) [PMID 25720964, 29346117, 33658012]; FGF13 (BioGRID) [PMID 33961781]; FGF17 (BioGRID) [PMID 33961781].
RBM28 interacts with FGF8 (BioGRID) [PMID 33961781]; FGFBP1 (BioGRID) [PMID 33961781]; FLT1 (IntAct/BioGRID) [PMID 35384245]; FLT3 (IntAct/BioGRID) [PMID 35384245]; FZR1 (BioGRID) [PMID 33306668]; GABARAP (IntAct) [PMID 20562859]; GABARAPL2 (IntAct) [PMID 20562859]; GNL2 (BioGRID) [PMID 24981860]; GOLGA2 (IntAct/BioGRID) [PMID 29568061]; GPATCH4 (IntAct/BioGRID) [PMID 28514442, 33961781]; GRB10 (IntAct/BioGRID) [PMID 31980649]; GRSF1 (BioGRID) [PMID 29395067, 32877691]; GRWD1 (BioGRID) [PMID 29991511]; GSK3B (IntAct/BioGRID) [PMID 32707033]; H1-1 (BioGRID) [PMID 33961781]; H1-3 (BioGRID) [PMID 33961781]; H1-4 (IntAct/BioGRID) [PMID 28514442, 33961781]; H1-5 (BioGRID) [PMID 33961781]; H1-7 (BioGRID) [PMID 33961781]; H2AB2 (BioGRID) [PMID 33961781]; H2AB3 (BioGRID) [PMID 33961781]; H2AC11 (BioGRID) [PMID 33961781]; H2AC13 (BioGRID) [PMID 33961781]; H2AC15 (BioGRID) [PMID 33961781]; H2AC16 (BioGRID) [PMID 33961781].
RBM28 interacts with H2AC17 (BioGRID) [PMID 33961781]; H2AC20 (BioGRID) [PMID 33961781]; H3C1 (IntAct/BioGRID) [PMID 29568061]; H3C10 (IntAct/BioGRID) [PMID 29568061]; H3C11 (IntAct/BioGRID) [PMID 29568061]; H3C12 (IntAct/BioGRID) [PMID 29568061]; H3C2 (IntAct/BioGRID) [PMID 29568061]; H3C3 (IntAct/BioGRID) [PMID 29568061]; H3C4 (IntAct/BioGRID) [PMID 29568061]; H3C6 (IntAct/BioGRID) [PMID 29568061]; H3C7 (IntAct/BioGRID) [PMID 29568061]; H3C8 (IntAct/BioGRID) [PMID 29568061]; H4C1 (BioGRID) [PMID 30804502]; H4C11 (BioGRID) [PMID 30804502]; H4C12 (BioGRID) [PMID 30804502]; H4C13 (BioGRID) [PMID 30804502]; H4C14 (BioGRID) [PMID 30804502]; H4C15 (BioGRID) [PMID 30804502]; H4C16 (BioGRID) [PMID 30804502]; H4C2 (BioGRID) [PMID 30804502]; H4C3 (BioGRID) [PMID 30804502]; H4C4 (BioGRID) [PMID 30804502]; H4C5 (BioGRID) [PMID 30804502]; H4C6 (BioGRID) [PMID 30804502]; H4C8 (BioGRID) [PMID 30804502].
RBM28 interacts with H4C9 (BioGRID) [PMID 30804502]; HDAC11 (IntAct/BioGRID) [PMID 23752268]; HDLBP (BioGRID) [PMID 36244648]; HEATR3 (BioGRID) [PMID 33961781]; HECW2 (BioGRID) [PMID 24163370]; HNF4A (BIND) [PMID 14988562]; HNRNPU (IntAct/BioGRID) [PMID 26496610]; HTRA4 (IntAct/BioGRID) [PMID 31470122]; IFI16 (IntAct/BioGRID) [PMID 25665578, 25693804, 31665637]; IL17B (BioGRID) [PMID 33961781]; ILF2 (BioGRID) [PMID 26186194]; ILF3 (BioGRID) [PMID 33961781]; ISG15 (BioGRID) [PMID 33024031]; JUN (IntAct) [PMID 25609649]; KIF11 (IntAct/BioGRID) [PMID 26496610]; KIFC1 (BioGRID) [PMID 24981860]; KLF16 (IntAct/BioGRID) [PMID 35140242]; KLF6 (IntAct/BioGRID) [PMID 35140242]; KLF8 (IntAct/BioGRID) [PMID 35140242]; KLF9 (IntAct/BioGRID) [PMID 35140242]; KNOP1 (IntAct/BioGRID) [PMID 28514442, 33961781]; KRR1 (BioGRID) [PMID 33961781]; LAMTOR1 (BioGRID) [PMID 34079125]; LARP7 (BioGRID) [PMID 26725010]; LATS2 (IntAct/BioGRID) [PMID 32707033].
RBM28 interacts with LENEP (BioGRID) [PMID 33961781]; LGALS9 (BioGRID) [PMID 31995728]; LHX1 (IntAct/BioGRID) [PMID 35140242]; LHX2 (IntAct/BioGRID) [PMID 35140242]; LHX4 (IntAct/BioGRID) [PMID 35140242]; LIN28A (IntAct/BioGRID) [PMID 24778252, 33961781, 34816099]; LIN28B (BioGRID) [PMID 33961781]; LLPH (BioGRID) [PMID 33961781]; LNX1 (IntAct/BioGRID) [PMID 30021884]; LYAR (BioGRID) [PMID 33961781]; LYN (BioGRID) [PMID 34079125]; MACROH2A2 (IntAct/BioGRID) [PMID 28514442, 33961781]; MAGEB2 (BioGRID) [PMID 33961781]; MAK16 (IntAct/BioGRID) [PMID 28514442, 33961781]; MAP3K14 (IntAct/BioGRID) [PMID 32707033]; MAP7 (BioGRID) [PMID 33961781]; MAPT (IntAct) [PMID 26269332]; MAST1 (IntAct/BioGRID) [PMID 32707033]; MECP2 (IntAct/BioGRID) [PMID 28514442, 33961781]; MEN1 (BioGRID) [PMID 35850772]; MERTK (IntAct/BioGRID) [PMID 35384245]; METAP2 (BioGRID) [PMID 35271311]; MNDA (IntAct/BioGRID) [PMID 25665578]; MRRF (BioGRID) [PMID 32877691]; MTDH (IntAct/BioGRID) [PMID 34591612].
RBM28 interacts with MTF1 (BioGRID) [PMID 28416769]; MTG2 (BioGRID) [PMID 32877691]; MTRFR (BioGRID) [PMID 32877691]; MYBBP1A (BioGRID) [PMID 33961781]; MYC (BioGRID) [PMID 29467282, 35013218, 36424410]; MYCN (BioGRID) [PMID 35013218]; NAT10 (BioGRID) [PMID 33961781]; NEIL1 (BioGRID) [PMID 33961781]; NHLH1 (IntAct/BioGRID) [PMID 35140242]; NIFK (IntAct/BioGRID) [PMID 26186194, 26344197, 28514442, 33961781, 34079125]; NIP7 (BioGRID) [PMID 26344197, 33961781]; NLE1 (BioGRID) [PMID 37689310]; NOL12 (BioGRID) [PMID 26186194, 33961781]; NOP2 (IntAct/BioGRID) [PMID 26344197, 30021884, 33961781]; NOP53 (IntAct/BioGRID) [PMID 28514442, 33961781]; NOP56 (IntAct/BioGRID) [PMID 12777385, 26496610, 34079125]; NPM1 (IntAct/BioGRID) [PMID 26186194, 28514442, 33961781, 35271311]; NPM3 (BioGRID) [PMID 33961781]; NR2C2 (BioGRID) [PMID 30463901]; NTRK1 (BioGRID) [PMID 25921289]; NUP43 (BioGRID) [PMID 37689310]; OASL (IntAct/BioGRID) [PMID 30833792, 33961781]; OBSL1 (BioGRID) [PMID 24711643]; PAK1IP1 (BioGRID) [PMID 33961781]; PARP1 (BioGRID) [PMID 34079125].
RBM28 interacts with PDCD11 (BioGRID) [PMID 33961781]; PDGFB (IntAct/BioGRID) [PMID 28514442, 33961781]; PES1 (BioGRID) [PMID 26344197]; PLEKHA4 (BioGRID) [PMID 31091453]; PLEKHO1 (BioGRID) [PMID 33961781]; PNMA8A (BioGRID) [PMID 33961781]; POLR1E (BioGRID) [PMID 34079125]; POLR1G (BioGRID) [PMID 34079125]; POLR3F (BioGRID) [PMID 22939629]; POLR3G (BioGRID) [PMID 22939629]; PPAN (BioGRID) [PMID 24981860, 33961781]; PPP1CC (BioGRID) [PMID 30344098]; PRC1 (BioGRID) [PMID 31586073]; PRDM5 (IntAct/BioGRID) [PMID 28514442, 33961781]; PRKN (BioGRID) [PMID 35256949]; PRKRA (BioGRID) [PMID 33961781]; PRMT1 (BioGRID) [PMID 34728620]; PRR11 (IntAct/BioGRID) [PMID 26186194, 28514442, 33961781]; PSMA1 (IntAct/BioGRID) [PMID 29568061]; PTBP3 (BioGRID) [PMID 33961781]; PTK2 (IntAct/BioGRID) [PMID 32707033]; PTPN6 (BioGRID) [PMID 28675297]; PTPRB (BioGRID) [PMID 33961781]; PUM3 (IntAct/BioGRID) [PMID 28514442, 33961781]; PURG (BioGRID) [PMID 33961781].
RBM28 interacts with RAB11A (IntAct/BioGRID) [PMID 29568061]; RAB9A (IntAct/BioGRID) [PMID 29568061]; RACK1 (BioGRID) [PMID 35271311]; RAF1 (BioGRID) [PMID 36244648]; RANBP9 (BioGRID) [PMID 35833506]; RARA (BioGRID) [PMID 26186194, 28514442, 33961781, 35271311]; RBM19 (BioGRID) [PMID 33961781]; RBM34 (IntAct/BioGRID) [PMID 28514442, 33961781]; RBM4 (IntAct/BioGRID) [PMID 28514442, 33961781]; RBM8A (BioGRID) [PMID 35271311]; RBMX2 (BioGRID) [PMID 33961781]; RC3H1 (BioGRID) [PMID 30209976]; RC3H2 (BioGRID) [PMID 30209976]; REXO4 (BioGRID) [PMID 24981860, 33961781]; RHOB (BioGRID) [PMID 34079125]; RHOJ (BioGRID) [PMID 31871319]; RIGI (BioGRID) [PMID 32513696]; RNF113A (BioGRID) [PMID 35819319]; RNF123 (BioGRID) [PMID 29676528]; RNF151 (BioGRID) [PMID 33961781]; RNF2 (BioGRID) [PMID 24457600]; RPF2 (BioGRID) [PMID 33961781]; RPL10 (IntAct/BioGRID) [PMID 26496610, 33961781]; RPL11 (BioGRID) [PMID 33961781]; RPL13 (BioGRID) [PMID 33961781].
RBM28 interacts with RPL13A (BioGRID) [PMID 33961781]; RPL14 (IntAct/BioGRID) [PMID 26186194, 28514442, 33961781]; RPL15 (BioGRID) [PMID 33961781]; RPL17 (BioGRID) [PMID 33961781]; RPL18 (IntAct/BioGRID) [PMID 28514442, 33961781]; RPL18A (IntAct/BioGRID) [PMID 28514442, 33961781]; RPL19 (BioGRID) [PMID 33961781, 35271311]; RPL22 (BioGRID) [PMID 33961781]; RPL23A (BioGRID) [PMID 33961781]; RPL23AP32 (BioGRID) [PMID 33961781]; RPL26 (BioGRID) [PMID 33961781]; RPL26L1 (BioGRID) [PMID 33961781]; RPL28 (IntAct/BioGRID) [PMID 28514442, 33961781]; RPL3 (BioGRID) [PMID 33961781]; RPL30 (IntAct/BioGRID) [PMID 28514442, 33961781]; RPL31 (BioGRID) [PMID 34079125]; RPL36 (BioGRID) [PMID 33961781]; RPL36AL (BioGRID) [PMID 33961781]; RPL37A (IntAct/BioGRID) [PMID 28514442, 33961781]; RPL4 (BioGRID) [PMID 33961781, 35271311]; RPL5 (BioGRID) [PMID 22939629, 35271311]; RPL7A (BioGRID) [PMID 33961781]; RPL7L1 (BioGRID) [PMID 33961781]; RPL8 (BioGRID) [PMID 26186194, 33961781]; RPLP0 (BioGRID) [PMID 33961781].
RBM28 interacts with RPS13 (BioGRID) [PMID 33961781]; RPS14 (IntAct/BioGRID) [PMID 28514442, 33961781]; RPS16 (BioGRID) [PMID 35271311]; RPS17 (BioGRID) [PMID 22939629]; RPS19 (BioGRID) [PMID 33961781]; RPS24 (BioGRID) [PMID 34079125]; RPS3A (BioGRID) [PMID 33961781]; RPS6 (IntAct/BioGRID) [PMID 29568061, 34079125]; RRP12 (BioGRID) [PMID 22939629]; RRP15 (BioGRID) [PMID 26344197]; RRP1B (IntAct) [PMID 20926688]; RRP8 (IntAct/BioGRID) [PMID 28514442, 33961781]; RRS1 (BioGRID) [PMID 33961781]; RSL1D1 (IntAct/BioGRID) [PMID 30021884, 33961781]; RSL24D1 (BioGRID) [PMID 33961781]; SART1 (BioGRID) [PMID 33961781]; SART3 (IntAct/BioGRID) [PMID 28514442, 33961781]; SDAD1 (BioGRID) [PMID 26344197]; SEMA3C (BioGRID) [PMID 33961781]; SIRT6 (BioGRID) [PMID 34244565]; SIRT7 (BioGRID) [PMID 22586326]; SKA3 (BioGRID) [PMID 33106477]; SLK (IntAct/BioGRID) [PMID 32707033]; SLX9 (BioGRID) [PMID 34780483]; SNIP1 (BioGRID) [PMID 30404004].
RBM28 interacts with SNRNP40 (BioGRID) [PMID 37689310]; SNRNP70 (BioGRID) [PMID 29802200]; SORT1 (IntAct/BioGRID) [PMID 26496610]; SOX15 (IntAct/BioGRID) [PMID 35140242]; SOX2 (IntAct/BioGRID) [PMID 35140242]; SOX5 (IntAct/BioGRID) [PMID 35140242]; SP7 (IntAct/BioGRID) [PMID 35140242]; SRP14 (BioGRID) [PMID 33961781]; SRP68 (IntAct/BioGRID) [PMID 28514442, 33961781, 35271311]; SRP72 (BioGRID) [PMID 33961781]; SRPK1 (IntAct/BioGRID) [PMID 32707033]; SRPK2 (IntAct/BioGRID) [PMID 32707033, 33961781]; SRPK3 (IntAct/BioGRID) [PMID 32707033, 33961781]; SRSF1 (BioGRID) [PMID 33961781]; SRSF3 (BioGRID) [PMID 33961781]; SRSF4 (BioGRID) [PMID 33961781]; SRSF5 (BioGRID) [PMID 33961781]; SRSF6 (BioGRID) [PMID 33961781]; STAU1 (IntAct/BioGRID) [PMID 28514442, 29395067, 33961781]; STK36 (IntAct/BioGRID) [PMID 32707033]; STK38 (IntAct/BioGRID) [PMID 32707033]; SURF6 (BioGRID) [PMID 33961781]; SYK (IntAct/BioGRID) [PMID 32707033]; SYNCRIP (BioGRID) [PMID 33961781]; TAF1B (BioGRID) [PMID 33961781].
RBM28 interacts with TARBP2 (BioGRID) [PMID 24778252]; TEK (IntAct/BioGRID) [PMID 35384245]; TENT4B (BioGRID) [PMID 33961781]; TFAM (BioGRID) [PMID 24981860]; TFRC (BioGRID) [PMID 34709727]; TGOLN2 (IntAct/BioGRID) [PMID 29568061]; TIPARP (BioGRID) [PMID 35439318]; TLX2 (IntAct/BioGRID) [PMID 35140242]; TLX3 (IntAct/BioGRID) [PMID 35140242]; TOMM70 (IntAct) [PMID 36217030]; TOP1 (BioGRID) [PMID 26344197]; TP53 (BioGRID) [PMID 32807901]; TRIM67 (BioGRID) [PMID 36215168]; TSPYL1 (IntAct/BioGRID) [PMID 24981860]; U2AF2 (BioGRID) [PMID 33961781]; UFL1 (BioGRID) [PMID 32807901]; USP53 (BioGRID) [PMID 35654790]; UTP23 (BioGRID) [PMID 33961781]; UTP4 (BioGRID) [PMID 34079125]; WDR46 (BioGRID) [PMID 24981860, 28514442, 33961781]; WWP2 (BioGRID) [PMID 31048545]; XPC (IntAct) [PMID 34591642]; YY1 (IntAct/BioGRID) [PMID 35140242]; ZBTB2 (BioGRID) [PMID 33301849]; ZBTB47 (BioGRID) [PMID 33961781].
RBM28 interacts with ZBTB48 (IntAct/BioGRID) [PMID 28514442, 33961781]; ZC3H10 (BioGRID) [PMID 33961781]; ZC3H18 (BioGRID) [PMID 29298432]; ZC3H3 (IntAct/BioGRID) [PMID 26186194, 28514442, 33961781]; ZC3HAV1 (IntAct/BioGRID) [PMID 28514442, 33961781]; ZCRB1 (BioGRID) [PMID 33961781]; ZNF2 (IntAct/BioGRID) [PMID 28514442, 33961781]; ZNF330 (BioGRID) [PMID 34079125]; ZNF346 (BioGRID) [PMID 33961781]; ZNF467 (BioGRID) [PMID 33961781]; ZNF48 (BioGRID) [PMID 33961781]; ZNF622 (BioGRID) [PMID 22939629]; ZNF692 (BioGRID) [PMID 33961781]; ZNF71 (BioGRID) [PMID 33961781]; ZNF746 (BioGRID) [PMID 25315684]; ZRANB1 (BioGRID) [PMID 35944360].
RBM28 is in a complex with ACTA2 (CORUM) [PMID 12777385]; ACTG2 (CORUM) [PMID 12777385]; BRIX1 (CORUM) [PMID 12777385]; CDK11B (CORUM) [PMID 11960984]; DDX21 (CORUM) [PMID 12777385]; DHX15 (CORUM) [PMID 11960984]; DHX9 (CORUM) [PMID 12777385]; EBNA1BP2 (CORUM) [PMID 12777385]; EEF1A1 (CORUM) [PMID 12777385]; EEF2 (CORUM) [PMID 12777385]; FBL (CORUM) [PMID 12777385]; GAS8 (CORUM) [PMID 11960984]; GNL3 (CORUM) [PMID 12777385]; H1-10 (CORUM) [PMID 12777385]; H1-3 (CORUM) [PMID 12777385]; H2BC14 (CORUM) [PMID 12777385]; HNRNPA1 (CORUM) [PMID 12777385]; HNRNPM (CORUM) [PMID 12777385]; HNRNPU (CORUM) [PMID 12777385]; IGF2BP1 (CORUM) [PMID 12777385]; ILF2 (CORUM) [PMID 12777385]; ILF3 (CORUM) [PMID 12777385]; LUC7L2 (CORUM) [PMID 12777385]; LYAR (CORUM) [PMID 12777385]; MND1 (CORUM) [PMID 11960984].
RBM28 is in a complex with MYBBP1A (CORUM) [PMID 12777385]; NAP1L1 (CORUM) [PMID 12777385]; NCL (CORUM) [PMID 12777385]; NOLC1 (CORUM) [PMID 12777385]; NOP56 (CORUM) [PMID 12777385]; NOP58 (CORUM) [PMID 12777385]; NPM1 (CORUM) [PMID 12777385]; PIN4 (CORUM) [PMID 11960984]; PWP1 (CORUM) [PMID 12777385]; RPL10 (CORUM) [PMID 11960984, 12777385]; RPL10A (CORUM) [PMID 11960984, 12777385]; RPL11 (CORUM) [PMID 12777385]; RPL12 (CORUM) [PMID 12777385]; RPL13 (CORUM) [PMID 12777385]; RPL13A (CORUM) [PMID 12777385]; RPL14 (CORUM) [PMID 12777385]; RPL15 (CORUM) [PMID 12777385]; RPL17 (CORUM) [PMID 12777385]; RPL18 (CORUM) [PMID 12777385]; RPL18A (CORUM) [PMID 12777385]; RPL19 (CORUM) [PMID 12777385]; RPL21 (CORUM) [PMID 12777385]; RPL22 (CORUM) [PMID 12777385]; RPL23 (CORUM) [PMID 12777385]; RPL23A (CORUM) [PMID 12777385].
RBM28 is in a complex with RPL24 (CORUM) [PMID 12777385]; RPL26 (CORUM) [PMID 12777385]; RPL27 (CORUM) [PMID 12777385]; RPL27A (CORUM) [PMID 12777385]; RPL28 (CORUM) [PMID 12777385]; RPL29 (CORUM) [PMID 12777385]; RPL3 (CORUM) [PMID 12777385]; RPL30 (CORUM) [PMID 12777385]; RPL31 (CORUM) [PMID 12777385]; RPL32 (CORUM) [PMID 12777385]; RPL35 (CORUM) [PMID 12777385]; RPL35A (CORUM) [PMID 12777385]; RPL36 (CORUM) [PMID 12777385]; RPL36A (CORUM) [PMID 12777385]; RPL37A (CORUM) [PMID 12777385]; RPL39 (CORUM) [PMID 12777385]; RPL4 (CORUM) [PMID 12777385]; RPL5 (CORUM) [PMID 12777385]; RPL6 (CORUM) [PMID 12777385]; RPL7 (CORUM) [PMID 12777385]; RPL7A (CORUM) [PMID 12777385]; RPL8 (CORUM) [PMID 12777385]; RPL9 (CORUM) [PMID 12777385]; RPL9P7 (CORUM) [PMID 12777385]; RPL9P8 (CORUM) [PMID 12777385].
RBM28 is in a complex with RPLP0 (CORUM) [PMID 12777385]; RPLP1 (CORUM) [PMID 12777385]; RPLP2 (CORUM) [PMID 12777385]; RPS11 (CORUM) [PMID 12777385]; RPS12 (CORUM) [PMID 12777385]; RPS13 (CORUM) [PMID 12777385]; RPS14 (CORUM) [PMID 12777385]; RPS15 (CORUM) [PMID 12777385]; RPS15A (CORUM) [PMID 12777385]; RPS16 (CORUM) [PMID 12777385]; RPS17 (CORUM) [PMID 12777385]; RPS18 (CORUM) [PMID 12777385]; RPS2 (CORUM) [PMID 12777385]; RPS23 (CORUM) [PMID 12777385]; RPS24 (CORUM) [PMID 12777385]; RPS29 (CORUM) [PMID 12777385]; RPS3A (CORUM) [PMID 12777385]; RPS6 (CORUM) [PMID 12777385]; RPS7 (CORUM) [PMID 12777385]; RPS8 (CORUM) [PMID 12777385]; RPS9 (CORUM) [PMID 11960984, 12777385]; RSL1D1 (CORUM) [PMID 11960984, 12777385]; SCYL2 (CORUM) [PMID 12777385]; SLC25A5 (CORUM) [PMID 12777385]; SNU13 (CORUM) [PMID 12777385].
RBM28 is in a complex with SRP14 (CORUM) [PMID 12777385]; SRPK1 (CORUM) [PMID 12777385]; TCOF1 (CORUM) [PMID 12777385]; TOP1 (CORUM) [PMID 12777385]; TPX2 (CORUM) [PMID 11960984]; TUBA1A (CORUM) [PMID 12777385]; TUBA1B (CORUM) [PMID 11960984]; TUBB1 (CORUM) [PMID 12777385]; TUFM (CORUM) [PMID 12777385]; U2AF1 (CORUM) [PMID 12777385]; U2AF2 (CORUM) [PMID 12777385]; YBX1 (CORUM) [PMID 12777385].